Gene set: ADH1
Species: Saccharomyces cerevisiae
Database: YeastEnrichr library PPI Hubs BioGRID 2018
Set type: interaction partners of the named gene

Genes (111):
- ADH1 (alcohol dehydrogenase ADH1)
- ADH2 (alcohol dehydrogenase ADH2)
- ADH3 (alcohol dehydrogenase ADH3)
- AIM4 (Aim4p)
- AOS1 (E1 ubiquitin-activating protein AOS1)
- ATG18 (phosphoinositide binding protein ATG18)
- BCH1 (exomer complex subunit)
- BFR1 (Bfr1p)
- BRE5 (Bre5p)
- BUD7 (exomer complex subunit)
- CCP1 (cytochrome-c peroxidase)
- CDC43 (protein geranylgeranyltransferase type I subunit CDC43)
- CDC73 (Cdc73p)
- CHS6 (Chs6p)
- CMR1 (Cmr1p)
- CSE4 (centromeric DNA-binding histone H3-like protein CSE4)
- CTR9 (Ctr9p)
- DHH1 (DExD/H-box ATP-dependent RNA helicase DHH1)
- DSN1 (MIND complex subunit DSN1)
- ECM1 (Ecm1p)
- ECM29 (Ecm29p)
- ESA1 (NuA4 histone acetyltransferase complex catalytic subunit ESA1)
- ESC1 (Esc1p)
- FAR11 (Far11p)
- FTH1 (Fth1p)
- FUN19 (Fun19p)
- GCN5 (histone acetyltransferase GCN5)
- GID7 (glucose-induced degradation complex subunit GID7)
- GIS2 (mRNA-binding translational activator GIS2)
- GLE1 (nucleoporin GLE1)
- GRH1 (Grh1p)
- HFI1 (Hfi1p)
- ISW2 (DNA translocase)
- IXR1 (DNA-binding transcription repressor IXR1)
- LEO1 (Paf1-complex subunit LEO1)
- LEU1 (3-isopropylmalate dehydratase LEU1)
- MCM2 (MCM DNA helicase complex subunit MCM2)
- MCM3 (MCM DNA helicase complex subunit MCM3)
- MCM4 (MCM DNA helicase complex subunit MCM4)
- MCM6 (MCM DNA helicase complex subunit MCM6)
- MCM7 (DNA replication licensing factor MCM7)
- MED7 (mediator complex subunit MED7)
- MIA40 (Mia40p)
- MLP2 (Mlp2p)
- MMM1 (ERMES complex subunit MMM1)
- MMS22 (Mms22p)
- MNN10 (alpha-1,6-mannosyltransferase)
- MOT1 (DNA-binding ATPase)
- MYO1 (myosin 1)
- MYO4 (myosin 4)
- NAB2 (mRNA-binding protein NAB2)
- NOB1 (rRNA-binding endoribonuclease)
- NUP192 (Nup192p)
- NUP84 (Nup84p)
- PAF1 (Paf1p)
- PAT1 (deadenylation-dependent mRNA-decapping factor PAT1)
- PMP1 (proteolipid ATPase)
- PRC1 (carboxypeptidase C PRC1)
- PRR1 (serine/threonine protein kinase PRR1)
- PUF3 (mRNA-binding protein PUF3)
- PXA2 (ATP-binding cassette long-chain fatty acid transporter PXA2)
- RAD16 (DNA repair protein RAD16)
- RFA1 (replication factor A subunit protein RFA1)
- RLP7 (Rlp7p)
- RPB3 (DNA-directed RNA polymerase II core subunit RPB3)
- RPF2 (rRNA-binding ribosome biosynthesis protein RPF2)
- RPN1 (proteasome regulatory particle base subunit RPN1)
- RPN10 (proteasome regulatory particle base subunit RPN10)
- RPN11 (proteasome regulatory particle lid subunit RPN11)
- RPT5 (proteasome regulatory particle base subunit RPT5)
- RTF1 (RNA polymerase-associated protein)
- RVB1 (RuvB family ATP-dependent DNA helicase pontin)
- RVB2 (RuvB family ATP-dependent DNA helicase reptin)
- SAM50 (SAM complex subunit SAM50)
- SAW1 (DNA-binding protein SAW1)
- SBP1 (Sbp1p)
- SEC1 (Sec1p)
- SEC13 (GTPase-activating protein SEC13)
- SEC39 (Sec39p)
- SEC7 (Arf family guanine nucleotide exchange factor SEC7)
- SEH1 (Seh1p)
- SGF29 (Sgf29p)
- SGF73 (deubiquitination module subunit SGF73)
- SIR2 (NAD-dependent histone deacetylase SIR2)
- SMT3 (SUMO family protein SMT3)
- SNX3 (Snx3p)
- SPT7 (SAGA histone acetyltransferase complex subunit SPT7)
- SRS2 (DNA helicase SRS2)
- SSB1 (Hsp70 family ATPase SSB1)
- SSB2 (Hsp70 family ATPase SSB2)
- SUP35 (translation termination factor GTPase eRF3)
- SUS1 (Sus1p)
- TAF12 (Taf12p)
- TAF5 (chromatin modification protein)
- TAF6 (TATA-binding protein-associated factor TAF6)
- TIP20 (Tip20p)
- TOM1 (E3 ubiquitin-protein ligase TOM1)
- TRIP13
- UBC
- UBP14 (ubiquitin-specific protease UBP14)
- UBP3 (mRNA-binding ubiquitin-specific protease UBP3)
- UBP8 (ubiquitin-specific protease UBP8)
- UFE1 (Ufe1p)
- ULP2 (SUMO protease ULP2)
- URN1 (Urn1p)
- USE1 (SNAP receptor USE1)
- VID24 (glucose-induced degradation complex subunit VID24)
- VID30 (glucose-induced degradation complex subunit VID30)
- YCF1 (ATP-binding cassette glutathione S-conjugate transporter YCF1)
- YMD8 (Ymd8p)
- YPT7 (Rab family GTPase YPT7)
